# cerebral calcification

Organism: Homo sapiens
Source: Harmonizome dataset HPO Gene-Disease Associations
Set type: phenotype
Association: gene-phenotype associations by mapping disease genes to disease phenotypes
Measurement: association by data aggregation

The presence of calcium deposition within brain structures. (Human Phenotype Ontology, HP_0002514)

Genes (91):
ABCC6, ECM1, PTCH2, ADAR, ATP7A, AP1S2, TINF2, OCLN, COL11A1, SLC46A1, MGP, MT-ND1, ERCC2, AMER1, GJA1, USB1, ZBTB20, DDR2, MT-ND4, FAM20C, CPT2, MT-TQ, CTC1, QDPR, CASR,
TREX1, SC5D, TSC2, CYP2U1, PHGDH, GNAS, SLC29A3, SLC20A2, ERCC1, FAM111A, MT-TW, TYROBP, ERCC3, KRAS, TIMM8A, PTCH1, MT-CO3, MT-TL1, PAH, ERCC6, SMARCB1, RTEL1, TERC, NOP10, MYO5A,
COL2A1, MT-CO1, RNASEH2B, KRIT1, CYP27A1, AIRE, PTH, GNAQ, MT-TS2, DKC1, MT-CO2, ERCC5, TSC1, MT-TS1, SLC26A2, RNASEH2A, CA2, SAMHD1, PDGFRB, PSAT1, TERT, CTSC, MT-TF, WRAP53, SUFU,
NHP2, ERCC8, TREM2, GCM2, PSMB8, MT-TH, IFIH1, SUCLA2, APP, HRAS, RNASET2, PDGFB, MT-ND6, RNASEH2C, SLC16A2, MT-ND5

Link: http://compbio.charite.de/hpoweb/showterm?id=HP:0002514
